Organism: Homo sapiens
Source: Enrichr library PFOCR Pathways 2023
Set type: genes read from a pathway figure of a published paper
Resource: https://pfocr.wikipathways.org/

Genes (10):
CD40, RELB, LTBR, BCL3, RELA, TRAF2, CYLD, NFKB2, TAB2, TRAF3

Gene list: PMC5848464 F1
Study: PMC5848464
